Organism: Rattus norvegicus
Source: Gene Ontology annotations
Aspect: biological process
Further genes annotated only to more specific terms: 361
Evidence codes: ISO sequence orthology

Genes annotated directly (2):
- Nod2 (nucleotide-binding oligomerization domain containing 2): acts upstream of or within, ISO
- Trex1 (three prime repair exonuclease 1): acts upstream of or within, ISO

GO term: activation of immune response
Any process that initiates an immune response.
Identifier: GO:0002253
Parent terms: is a immune system process; is a positive regulation of immune response
Child terms with annotated genes: activation of innate immune response (170); immune response-activating signaling pathway (296); complement activation (42)
